Organism: Dictyostelium discoideum
Source: Gene Ontology annotations
Aspect: molecular function
Evidence codes: IEA electronic annotation; ISS sequence or structural similarity

Genes annotated directly (1):
- gabT: contributes to, ISS | enables, IEA; ISS

GO term: 4-aminobutyrate:2-oxoglutarate transaminase activity
Catalysis of the reaction: 2-oxoglutarate + 4-aminobutanoate = L-glutamate + succinate semialdehyde.
Identifier: GO:0034386
Parent terms: is a transaminase activity
